# positive regulation of acrosomal vesicle exocytosis

Organism: Mus musculus
Source: Gene Ontology annotations
Aspect: biological process
Evidence codes: IMP mutant phenotype; ISO sequence orthology; ISS sequence or structural similarity

Any process that activates or increases the frequency, rate or extent of acrosomal vesicle exocytosis.

Genes annotated directly (2):
- Hyal3 (hyaluronoglucosaminidase 3): involved in, IMP PMID:20586096
- Zp3 (zona pellucida glycoprotein 3): involved in, ISS; ISO

Identifier: GO:2000368
Synonyms: positive regulation of acrosome exocytosis
Parent terms: is a positive regulation of calcium ion-dependent exocytosis; is a positive regulation of reproductive process; is a regulation of acrosomal vesicle exocytosis
Regulates: positively regulates acrosomal vesicle exocytosis
